hsa-miR-1276
Homo sapiens, ENCORI (starBase), predicted sites supported by Argonaute CLIP-seq

Targets (2092):
AAGAB, AAK1, AAMP, ABCA1, ABCC5, ABCE1, ABHD14B, ABHD17B, ABHD17C, ABHD6, ABI2, ABL1, ABL2, ABLIM1, ABLIM3, ABRAXAS2, AC011511.4, AC012213.5, AC012254.2, AC068831.6, AC073508.2, AC087289.3, AC093512.2, AC093525.2, AC132217.2,
AC244197.3, ACAD9, ACADSB, ACAP2, ACIN1, ACLY, ACSL3, ACTN4, ACTR10, ACTR3, ACVR1B, ACVR2A, ACVR2B, ADA2, ADAR, ADCY9, ADGRL2, ADPGK, ADRA2A, AEBP2, AEN, AFF1, AFF4, AFP, AGAP3,
AGPAT5, AHCTF1, AHCYL1, AHNAK, AHR, AHSA1, AIDA, AK2, AKAP11, AKAP12, AKAP5, AKAP6, AL031777.2, AL121758.1, AL135905.2, AL136295.5, AL139011.2, AL157935.2, AL353671.1, AL358472.7, AL365205.1, AL445685.3, AL591806.2, ALB, ALCAM,
ALDH3A2, ALDH9A1, ALDOA, ALG8, ALKBH5, ALPK3, AMER1, AMER2, AMFR, AMMECR1, AMOTL1, ANKRD10, ANKRD11, ANKRD12, ANKRD13A, ANKRD28, ANKRD46, ANKRD50, ANKRD52, ANO6, ANP32E, ANPEP, ANTXR2, ANXA5, AP001931.2,
AP1G1, AP1S1, AP1S2, AP3B1, AP3D1, APC, APEX2, APOA2, APOBEC3F, APOLD1, APP, AQP1, ARCN1, ARF3, ARF6, ARFGAP3, ARFGEF2, ARFIP1, ARHGAP12, ARHGAP19, ARHGAP29, ARHGAP30, ARHGAP31, ARHGAP5, ARHGEF11,
ARHGEF12, ARHGEF9, ARID1A, ARID3A, ARID4B, ARID5B, ARIH1, ARIH2, ARK2N, ARL5B, ARL6IP1, ARL8B, ARMH3, ARNT, ARPC1A, ARPC2, ARPP19, ARPP21, ARRDC3, ASAP1, ASAP3, ASB1, ASB13, ASB8, ASH1L,
ASIC1, ASPH, ASXL1, ATAD1, ATAD2B, ATF7, ATG13, ATL2, ATL3, ATM, ATP11B, ATP11C, ATP13A3, ATP1A1, ATP1B1, ATP2B1, ATP2B2, ATP2B4, ATP5ME, ATP6V0C, ATP6V0D1, ATP6V0E2, ATP6V1A, ATP6V1B2, ATP6V1C1,
ATP8A1, ATP9A, ATPAF1, ATRN, ATXN1, ATXN1L, AZIN1, B4GALT1, B4GALT5, B4GALT6, BAALC, BACE2, BAG1, BAG4, BAX, BAZ2A, BBX, BCAT1, BCL10, BCL2, BCL2L1, BCL2L11, BCL2L13, BCL9, BCL9L,
BCLAF1, BCLAF3, BDNF, BEND3, BGN, BICD2, BIN1, BLCAP, BLOC1S5-TXNDC5, BLOC1S6, BMP2K, BMPR2, BNIP2, BNIP3L, BRD1, BRD3, BRD4, BRI3, BRK1, BRMS1L, BRPF3, BRWD1, BRWD3, BTBD7, BTRC,
BUB3, C11orf58, C1orf174, C1orf35, C1S, C21orf91, C5orf15, C5orf22, C5orf24, C6orf120, C6orf62, C8orf33, CABLES1, CABLES2, CACNB4, CACUL1, CADM1, CALCR, CALCRL, CALM1, CALM3, CALU, CAMK2D, CAMK2N1, CAMK2N2,
CAMSAP2, CANT1, CASC3, CASD1, CASK, CASP2, CASP3, CASP7, CASP8, CAVIN1, CAVIN2, CAVIN4, CBFB, CBL, CBLL1, CBX2, CBX5, CBX6, CCBE1, CCDC117, CCDC50, CCDC6, CCDC71L, CCM2, CCND1,
CCND2, CCNG2, CCNL2, CCNT1, CCNT2, CCSAP, CD109, CD200R1, CD2AP, CD44, CD47, CD59, CD74, CD83, CD93, CDC14B, CDC25B, CDC27, CDC34, CDC42, CDC42EP3, CDC42SE1, CDC50A, CDC73, CDCA4,
CDCA7, CDH5, CDIN1, CDIPT, CDK12, CDK17, CDK19, CDK2AP1, CDK2AP2, CDK6, CDKN1A, CDKN1B, CEBPG, CELSR2, CELSR3, CEMIP, CENPB, CENPF, CENPQ, CEP15, CEP170, CEP20, CEP350, CEP57L1, CEP68,
CEP85L, CEP97, CERK, CERS6, CFLAR, CHAC1, CHD2, CHIC1, CHIC2, CHKA, CHM, CHMP3, CHP1, CHPT1, CHST15, CHST3, CIITA, CIRBP, CISH, CKAP5, CLCN3, CLCN5, CLDN12, CLIC4, CLINT1,
CLN8, CLPTM1L, CLSPN, CMIP, CMTM4, CMTM7, CNOT1, CNOT4, CNOT6, CNOT6L, CNOT8, CNPY4, CNRIP1, CNTLN, CNTNAP1, COA4, COA5, COG5, COIL, COL12A1, COL3A1, COL5A2, COL6A2, COMMD9, COPB1,
COPRS, COPS5, COPS8, COPZ1, COQ7, CORO1C, CORO2B, COTL1, COX15, CPD, CPEB2, CPEB3, CPEB4, CPED1, CPNE3, CPOX, CPS1, CPSF7, CREB3L2, CREB5, CREBRF, CREBZF, CRIM1, CRLF3, CRTAP,
CRY1, CRYBG3, CSNK1A1, CSRNP3, CSTF1, CTDSP2, CTDSPL, CTNNA1, CTNNB1, CTNND1, CTSB, CTSS, CTTNBP2NL, CUL3, CUL4B, CWF19L1, CXCL12, CYB561D1, CYB5B, CYFIP2, CYP1B1, CYTL1, DAB2IP, DAG1, DAPK1,
DARS2, DBN1, DBT, DCAF10, DCAF7, DCAF8, DCK, DCP2, DCPH1, DCTN4, DCTN5, DCUN1D4, DDAH1, DDHD2, DDI2, DDIT4L, DDX17, DDX18, DDX21, DDX23, DDX3X, DDX46, DDX5, DDX6, DENND10,
DENR, DEPDC1, DERL1, DESI2, DGKD, DHCR24, DHCR7, DHTKD1, DHX33, DHX35, DHX37, DHX40, DIAPH2, DIP2B, DIP2C, DKK3, DLC1, DLG1, DLGAP4, DMXL2, DNAJB1, DNAJB14, DNAJB6, DNAJC14, DOCK5,
DPF2, DPY19L1, DPY19L3, DPY19L4, DPYSL2, DPYSL3, DR1, DSTYK, DTNA, DTX3L, DTX4, DUSP2, DUSP6, DUSP7, DVL3, DYNC1LI2, DYNLL2, DYNLT1, E2F1, E2F3, E2F6, E2F7, EAF1, EDA, EDEM1,
EDIL3, EEA1, EEF1E1, EFCAB14, EFNA3, EFR3A, EGFR, EHF, EI24, EIF1AX, EIF2AK1, EIF2AK2, EIF3A, EIF4A3, EIF4E, EIF4EBP2, EIF4H, EIF5B, ELF1, ELK3, ELK4, ELL, ELL2, ELMO1, ELMOD2,
ELOC, EMC4, EML4, EN2, ENAH, ENC1, ENDOD1, ENTPD4, ENTPD5, ENTR1, ENTREP1, EOGT, EPAS1, EPB41L2, EPB41L4A, EPG5, EPHA2, EPHA3, EPHA7, EPS15, ERBB3, ERBB4, ERBIN, ERGIC3, ERH,
ERLIN1, ERMP1, ERO1A, ESCO2, ESR1, ESYT2, ETS2, ETV1, ETV5, ETV6, EXOC2, EXOC3, EXOC5, EXOG, EXPH5, EXTL3, EYA3, EYA4, F11R, F2R, FAF2, FAM171A1, FAM20B, FAM219B, FAM3C,
FAM53C, FAM76B, FAM78A, FAM91A1, FBXL3, FBXL5, FBXO28, FBXO30, FBXO41, FBXO42, FBXW2, FCF1, FCHO2, FEM1C, FERMT2, FGF13, FGF2, FGF5, FHIP2A, FHL1, FKBP10, FKBP7, FKTN, FLRT2, FMC1-LUC7L2,
FMNL3, FMR1, FNBP1L, FNBP4, FNDC3A, FNDC3B, FNIP2, FOSL2, FOXA1, FOXC1, FOXJ2, FOXJ3, FOXN2, FOXN3, FOXO3, FOXP2, FRAT2, FREM2, FRMD6, FRS2, FRY, FSCN1, FSD1L, FUT8, FYCO1,
FYTTD1, FZD3, G2E3, G3BP1, G3BP2, G6PC2, GABARAPL1, GABARAPL2, GABPA, GABRA4, GANAB, GAPVD1, GAS1, GAS7, GASK1B, GATA2, GATAD1, GATAD2A, GATAD2B, GEMIN4, GET1, GET4, GFRA1, GGA2, GGNBP2,
GIGYF1, GIGYF2, GINS1, GLCE, GLE1, GLI3, GLIPR2, GLS, GLTP, GMEB2, GMNN, GNAI2, GNAI3, GNAQ, GNB1, GNG12, GNG2, GNPDA1, GNS, GOLGA4, GOLGA8A, GOLGA8B, GPAT3, GPATCH2L, GPATCH8,
GPCPD1, GPD1L, GPD2, GPM6A, GPM6B, GPR107, GPR137B, GPR176, GPR180, GPX8, GRB10, GRB2, GRIN2A, GRK6, GSE1, GSK3B, GTF2A1, GTF3C2, GTPBP1, GUCY1A2, GXYLT1, H1-0, H1-2, H1-3, H1-4,
H1-5, H2AC11, H2AC12, H2AC13, H2AC14, H2AC16, H2AC17, H2AC18, H2AC19, H2AC20, H2AC21, H2AC25, H2AC4, H2AC6, H2AC7, H2AC8, H2BC1, H2BC11, H2BC13, H2BC14, H2BC15, H2BC21, H2BC26, H2BC3, H2BC4,
H2BC5, H2BC6, H2BC7, H2BC8, H2BC9, H3C1, H3C10, H3C11, H3C12, H3C14, H3C15, H3C2, H3C3, H3C4, H3C7, H3C8, HACD2, HACD3, HADH, HADHB, HAGH, HAND1, HAT1, HCFC1, HDGF,
HDHD2, HDHD5, HECTD1, HECTD2, HECTD3, HECTD4, HELZ, HGSNAT, HHIP, HIC1, HIF1A, HIF1AN, HIP1, HIPK1, HIPK2, HIPK3, HMGA1, HMGA2, HMGB3, HMGCR, HMGCS1, HMGXB4, HNRNPA0, HNRNPA2B1, HNRNPA3,
HNRNPC, HNRNPD, HNRNPH2, HNRNPL, HNRNPR, HOXA13, HOXA3, HOXA5, HOXB2, HOXB4, HOXB7, HOXB8, HOXC4, HPS3, HPS5, HS2ST1, HSD17B10, HSPA4, HSPA5, HTT, HYAL2, HYAL3, HYCC1, HYCC2, HYOU1,
ICMT, ID2, ID4, IDH1, IDS, IFNLR1, IGDCC4, IGF1R, IGF2, IGF2BP2, IGF2R, IGFBP4, IGFBP5, IKBKB, IL13RA1, IL1B, IL6R, ILRUN, IMPA1, ING3, INHBA, INHBB, INO80, INO80D, INPP1,
INSIG2, INSR, INTS2, INTS4, INTS6L, IP6K1, IP6K2, IPMK, IPO8, IQGAP1, IRF2BP1, IRF4, IRF9, IRS1, IRS4, ISCA1, ITCH, ITGA2, ITGAV, ITGB3, ITGB8, ITM2C, ITPR3, ITPRID2, ITPRIP,
ITPRIPL2, JADE3, JAK1, JAK3, JMJD1C, JMY, JPT2, JUN, JUND, JUP, KAT2A, KAT6A, KATNAL1, KCMF1, KCNC4, KCNK1, KCNMA1, KCNQ3, KCTD10, KCTD12, KCTD13, KCTD15, KCTD5, KDELR1, KDELR2,
KDM3B, KDM4A, KDM5A, KDM5B, KDM5C, KDM6A, KDM6B, KDM7A, KDR, KIAA0319L, KIAA0930, KIAA1191, KIAA1217, KIDINS220, KIF14, KIF1B, KIF20A, KIF21B, KIF5A, KITLG, KLF12, KLF6, KLHDC10, KLHL15, KLHL42,
KLHL7, KLHL9, KMT2A, KMT2D, KMT2E, KMT5B, KPNA1, KPNA3, KPNA4, KPNA6, KPNB1, KRAS, L3MBTL3, LACTB2, LAD1, LAMP1, LAMP2, LAMTOR3, LANCL1, LAPTM4B, LARP1, LASP1, LATS1, LATS2, LCLAT1,
LCOR, LGMN, LHFPL2, LIF, LIFR, LIMD1, LIMS1, LIN28B, LIN54, LITAF, LMAN1, LMO4, LMO7, LMTK2, LNPEP, LONRF1, LOX, LPCAT1, LPCAT2, LPGAT1, LPIN2, LPL, LPP, LRATD1, LRATD2,
LRFN1, LRP8, LRPPRC, LRRC41, LRRC45, LRRC59, LSM11, LTA4H, LTN1, LUC7L2, LUC7L3, LYPLA1, LYSMD1, LYSMD3, MACROH2A1, MAD2L1BP, MAFG, MAGEA12, MAMDC2, MAMLD1, MAN1A2, MAP1B, MAP1LC3B, MAP2, MAP2K4,
MAP2K7, MAP3K2, MAP3K9, MAP4K3, MAP7D1, MAPK1, MAPK1IP1L, MAPKAPK2, MAPRE1, MAPRE2, MARCHF3, MARCHF6, MARCKS, MARCKSL1, MAT2A, MATR3, MAX, MAZ, MBD2, MBNL3, MCC, MCFD2, MCL1, MCM7, MDM2,
MEAF6, MECP2, MED10, MED12L, MED13, MED14, MED19, MED20, MED28, MEF2A, MEF2C, MEF2D, MESD, MEX3A, MEX3C, MEX3D, MFSD1, MGA, MGAT4A, MGRN1, MIB1, MICAL2, MIDEAS, MIDN, MIEF1,
MIEN1, MINDY2, MINK1, MIS12, MITF, MKLN1, MLEC, MLLT3, MMGT1, MMP16, MMS22L, MN1, MON2, MORF4L2, MPEG1, MPV17, MRFAP1, MRPL17, MRPL19, MRPL30, MRPL38, MRPL42, MRPS21, MSANTD4, MSI2,
MSL2, MSL3, MSMO1, MTA2, MTAP, MTFR1, MTMR12, MTMR3, MTMR4, MTMR9, MTPN, MXD1, MXI1, MXRA7, MYADM, MYCT1, MYL12B, MYL6, MYLK, MYO18A, MYO5A, MYO9A, MYORG, NAA30, NABP1,
NACC1, NADK, NAP1L1, NAPB, NARS1, NAT10, NCAPD2, NCK2, NCOA3, NCOA4, NCS1, NDFIP1, NDRG3, NDST1, NDUFA12, NDUFAB1, NECAP1, NEFL, NEMP1, NEXMIF, NFAT5, NFATC1, NFATC2IP, NFE2L1, NFIB,
NFIC, NFS1, NFYA, NHLRC2, NHLRC3, NHSL3, NID1, NIPA1, NIPSNAP2, NKIRAS2, NKTR, NKX3-1, NLGN2, NMNAT2, NNT, NOAZFP, NOL11, NOP10, NOS3, NOTCH2, NOTCH3, NPAT, NPC2, NPLOC4, NPPB,
NPTN, NR1D2, NR2F1, NR2F2, NR4A3, NREP, NRIP1, NRP1, NRP2, NSD1, NSD2, NSD3, NSDHL, NSL1, NSUN2, NUAK2, NUCKS1, NUDCD1, NUDCD3, NUDT11, NUDT15, NUDT21, NUFIP2, NUP153, NUP155,
NUP210, OAS2, OLA1, ONECUT2, OPHN1, OPN3, OSBP, OSBPL2, OSBPL8, OSTM1, OTUB1, OTUD3, OTUD4, OTUD5, OVGP1, OXR1, OXSR1, P2RY4, PABIR2, PABPC3, PAFAH1B1, PAFAH1B2, PAICS, PAIP2B, PAK2,
PAK4, PALM2AKAP2, PALS1, PAN3, PANK3, PAQR4, PARD6B, PARD6G, PARG, PARP14, PARP9, PATZ1, PBX3, PCDH7, PCDH9, PCDHA1, PCDHA10, PCDHA11, PCDHA12, PCDHA13, PCDHA2, PCDHA3, PCDHA4, PCDHA5, PCDHA6,
PCDHA7, PCDHA8, PCDHA9, PCDHAC1, PCDHAC2, PCDHGA1, PCDHGA10, PCDHGA11, PCDHGA12, PCDHGA2, PCDHGA3, PCDHGA4, PCDHGA5, PCDHGA6, PCDHGA7, PCDHGA8, PCDHGA9, PCDHGB1, PCDHGB2, PCDHGB3, PCDHGB4, PCDHGB5, PCDHGB6, PCDHGB7, PCDHGC3,
PCDHGC4, PCDHGC5, PCGF5, PCLAF, PCMTD1, PCNA, PCTP, PCYOX1, PDCD7, PDE4D, PDE4DIP, PDE8A, PDK1, PDK4, PDLIM5, PDPK1, PDRG1, PEAK1, PECAM1, PEDS1, PEG10, PEPD, PER3, PEX11B, PEX19,
PEX26, PFDN1, PFDN2, PFN2, PGAP1, PGAP4, PGK1, PGM1, PGM2L1, PGRMC2, PHACTR2, PHACTR3, PHACTR4, PHAF1, PHC2, PHC3, PHF14, PHF2, PHF23, PHF5A, PHF6, PHKB, PHLPP2, PICALM, PIGA,
PIK3C3, PIM1, PIM3, PIP4P1, PITPNA, PITPNM2, PJA2, PKP4, PLAG1, PLAGL2, PLD6, PLEK, PLEKHA1, PLEKHA2, PLEKHA3, PLEKHB1, PLEKHB2, PLEKHF2, PLP1, PLP2, PLRG1, PLXNA1, PLXNA2, PM20D2, PNISR,
PNMA2, PNN, PNP, PODXL, POFUT1, POFUT3, POFUT4, POGK, POGLUT1, POGLUT3, POLDIP3, POLE3, POLI, POLR1F, POLR2A, POLR2M, POM121, POM121C, POPDC1, POR, POU2AF1, POU2F1, POU2F2, POU3F2, POU4F1,
PPARD, PPAT, PPFIA3, PPFIBP1, PPIL4, PPM1A, PPM1F, PPM1H, PPME1, PPP1CB, PPP1CC, PPP1R15B, PPP1R3C, PPP1R8, PPP2CA, PPP2R1B, PPP2R5C, PPP2R5E, PPP3R1, PRC1, PRCC, PRDM1, PRDM2, PREPL, PRKAA1,
PRKAA2, PRKAB2, PRKACA, PRKAR1A, PRKCE, PRKCI, PRKD3, PRNP, PROSER1, PROX1, PRPF38B, PRPF8, PRR12, PRRG4, PRTG, PSAT1, PSD4, PSEN1, PSMB2, PSMD1, PSMD11, PSMD12, PSMD2, PSMD5, PSME3,
PSME4, PSMF1, PSMG1, PTAR1, PTBP1, PTBP3, PTGFRN, PTGR3, PTK2, PTK2B, PTMS, PTP4A1, PTP4A2, PTPN1, PTPN12, PTPN23, PTPN3, PTPN4, PTPN5, PTPN9, PTPRJ, PTPRU, PUM2, PURA, PXDN,
PXN, RAB10, RAB11FIP1, RAB11FIP2, RAB11FIP4, RAB14, RAB18, RAB25, RAB31, RAB3B, RAB3C, RAB3D, RAB3GAP1, RAB3IP, RAB5B, RAB6A, RAB7A, RAB8B, RABL3, RAC1, RAD1, RAD18, RAD23B, RALA, RALGAPB,
RANBP6, RAP2B, RAPGEF5, RAPH1, RASAL2, RAVER1, RB1CC1, RBBP4, RBBP9, RBM12B, RBM14-RBM4, RBM15, RBM23, RBM25, RBM26, RBM39, RBM4, RBM5, RBMS1, RBMS2, RBMS3, RBP3, RBPMS, RBSN, RC3H1,
RC3H2, RCAN2, RCC1, RCC2, RCOR1, RDH10, RELA, RELT, REPS1, RFX7, RFXAP, RGMB, RGS5, RHBDD1, RHBDD2, RHOA, RIC3, RICTOR, RIF1, RIGI, RIMKLB, RIMOC1, RIMS3, RIT1, RMND5A,
RNF103-CHMP3, RNF11, RNF122, RNF125, RNF138, RNF139, RNF14, RNF144A, RNF168, RNF2, RNF213, RNF217, RNF220, RNF24, RNF26, RNF34, RNF38, RNF4, RNMT, RNPS1, RO60, ROCK2, RORB, RORC, RPA1,
RPL22, RPL28, RPN2, RPP25, RPRD2, RPS15A, RPS6KA3, RPS6KC1, RRAGD, RRAS2, RREB1, RRM2B, RRP36, RSU1, RTF1, RTL10, RTL6, RTTN, RUBCN, RUFY3, RUNX1, RXRA, RYR2, S1PR1, SACS,
SAMD8, SAMD9, SAR1A, SAT1, SCAMP1, SCAMP5, SCD, SCML1, SCRN3, SDAD1, SDC4, SDCBP, SDE2, SEC14L1, SEC24A, SEC24C, SECISBP2L, SEL1L, SEL1L3, SELENOF, SELENOI, SELENOT, SELENOW, SEMA3D, SEMA4D,
SEMA5A, SENP1, SENP2, SENP8, SEPHS2, SEPTIN11, SEPTIN2, SEPTIN7, SERP1, SERPINE1, SERPINE2, SERPING1, SERTAD2, SESN3, SESTD1, SET, SETD5, SETD7, SF3A1, SF3A2, SF3A3, SF3B3, SFMBT1, SFXN1, SFXN3,
SGK2, SGMS2, SGO1, SGPL1, SGTA, SGTB, SH2B3, SH2D4A, SH3BGRL2, SH3BP5, SH3BP5L, SH3GL3, SH3KBP1, SH3PXD2A, SHC1, SHCBP1, SHMT2, SIAH1, SIK1, SIK2, SIKE1, SIN3A, SIN3B, SINHCAF, SIPA1L1,
SIRPA, SIVA1, SIX1, SKA2, SKI, SKP1, SLBP, SLC16A1, SLC16A3, SLC16A6, SLC19A2, SLC1A5, SLC23A2, SLC25A17, SLC25A24, SLC25A32, SLC25A36, SLC25A40, SLC25A44, SLC26A2, SLC29A2, SLC2A3, SLC30A1, SLC30A10, SLC30A6,
SLC30A7, SLC30A9, SLC31A1, SLC35F6, SLC36A1, SLC38A2, SLC38A7, SLC38A9, SLC39A1, SLC39A10, SLC39A14, SLC3A2, SLC48A1, SLC4A7, SLC5A3, SLC6A14, SLC7A1, SLC7A11, SLC7A2, SLC7A6, SLITRK5, SLK, SLMAP, SMAD2, SMAD3,
SMAD5, SMAD7, SMAD9, SMAP2, SMARCC1, SMARCE1, SMC1A, SMC2, SMG7, SMOC1, SMURF2, SNIP1, SNRK, SNX1, SNX13, SNX16, SNX17, SNX2, SNX27, SNX3, SNX30, SOCS5, SOCS6, SOD2, SON,
SORBS2, SORT1, SOX11, SOX13, SOX7, SOX9, SP1, SP2, SPARC, SPART, SPATA2, SPCS1, SPCS3, SPEN, SPIN1, SPINT2, SPOCK1, SPRY1, SPRY3, SPRY4, SPTBN1, SPTLC1, SPTSSB, SPTY2D1, SQSTM1,
SRD5A1, SRF, SRFBP1, SRI, SRP54, SRPX, SRSF1, SRSF5, SRSF8, SRXN1, SS18L2, SSBP1, SSBP2, SSBP4, SSH1, SSH2, SSR1, SSR3, SSX2IP, ST3GAL5, ST6GALNAC3, ST6GALNAC6, ST8SIA3, STARD3NL, STC1,
STEAP2, STIP1, STK17B, STK35, STK38, STK38L, STK39, STK4, STK40, STMN1, STOM, STRIP2, STRN4, STX11, STX6, STX7, SUCO, SUDS3, SUFU, SUGT1, SUMO1, SUMO3, SUN1, SUPT6H, SURF4,
SUSD6, SUV39H2, SVIP, SYPL1, SYT1, SYVN1, TACC1, TADA2B, TANC2, TANK, TAOK1, TARBP2, TARDBP, TBC1D13, TBC1D14, TBC1D20, TBC1D22B, TBC1D2B, TBC1D4, TBCEL, TBL1X, TBL1XR1, TCEANC2, TCF12, TCF4,
TCHP, TDG, TEAD1, TENT5A, TENT5C, TES, TET2, TET3, TFAP4, TFDP1, TFPI, TFRC, TGFBR2, TGIF2, TGOLN2, THAP10, THBD, THBS1, THRA, THRAP3, THSD4, THUMPD3, TIA1, TICRR, TIMCC,
TIMMDC1, TINF2, TIPARP, TIPE1, TK2, TLCD3A, TLE4, TLK1, TM2D1, TM2D2, TM2D3, TM4SF18, TMBIM6, TMCO1, TMED10, TMEM101, TMEM109, TMEM123, TMEM127, TMEM161B, TMEM165, TMEM170B, TMEM178A, TMEM184B, TMEM209,
TMEM245, TMEM254, TMEM39A, TMEM41A, TMEM47, TMEM50A, TMEM64, TMEM9B, TMF1, TMX3, TNFAIP3, TNFRSF10B, TNFRSF10D, TNFRSF17, TNFSF12, TNKS, TNKS2, TNPO1, TNPO2, TNRC6A, TNRC6B, TNS1, TOB2, TOMM6, TOP2B,
TOPBP1, TOR4A, TP53INP1, TPGS2, TPM3, TPP1, TRAF6, TRAK1, TRAM1, TRAM2, TRAPPC3, TRAPPC4, TRAPPC9, TRIAP1, TRIB1, TRIB2, TRIM16, TRIM2, TRIM23, TRIM24, TRIM33, TRIM4, TRIM71, TRIP6, TRIR,
TRNP1, TRPM7, TRUB1, TSC22D1, TSEN15, TSLIG2, TSPAN12, TSPAN14, TSR3, TTBK1, TTBK2, TTC1, TTC17, TTC19, TTC3, TTC38, TTF1, TTL, TTN, TTYH2, TUBB4B, TUFT1, TULP4, TWSG1, TXLNA,
TXLNG, TXN2, TXNDC12, TXNDC5, TXNRD1, U2AF2, UBA3, UBAC2, UBE2A, UBE2C, UBE2D2, UBE2E2, UBE2G1, UBE2G2, UBE2N, UBE2W, UBE2Z, UBE3A, UBE4A, UBL3, UBN2, UBP1, UBQLN1, UBQLN2, UBXN2B,
UBXN4, UBXN7, UFM1, UGDH, UHMK1, UHRF2, ULK2, UNC119B, UNC5C, UNG, UNKL, UQCR10, USP12, USP25, USP34, USP37, USP46, USP48, USP53, USP9X, UTP15, UTP25, UTRN, UVRAG, VAMP2,
VAMP3, VAMP8, VANGL1, VANGL2, VCAN, VCL, VEZF1, VGLL3, VHL, VKORC1, VOPP1, VPS26A, VPS33A, VPS36, VPS41, VPS4B, VSIG10, WAC, WASF2, WBP4, WDFY1, WDR33, WDR36, WDR89, WEE1,
WFS1, WIPI1, WIZ, WNK1, WNT5A, WSB2, WWC3, WWTR1, XBP1, XIAP, XPC, XPO1, XPO4, XPO6, XPO7, XPOT, XRCC5, XRN1, XYLB, YAF2, YAP1, YARS1, YIPF3, YME1L1, YOD1,
YPEL1, YTHDC1, YTHDF3, YWHAB, YWHAE, YWHAG, YWHAH, YWHAZ, ZBED6, ZBTB10, ZBTB18, ZBTB21, ZBTB33, ZBTB34, ZBTB38, ZBTB39, ZBTB4, ZBTB44, ZBTB47, ZBTB7A, ZC3H11A, ZC3H12C, ZC3H4, ZC3H6, ZC3H7A,
ZC3HAV1, ZDHHC23, ZDHHC6, ZDHHC9, ZFAND1, ZFAND6, ZFHX3, ZFHX4, ZFP36L1, ZFP91, ZFYVE16, ZFYVE26, ZIC2, ZIC5, ZKSCAN2, ZKSCAN8, ZMAT3, ZMYM2, ZMYM6, ZMYND11, ZNF140, ZNF146, ZNF207, ZNF217, ZNF22,
ZNF248, ZNF254, ZNF264, ZNF267, ZNF275, ZNF28, ZNF280C, ZNF317, ZNF318, ZNF326, ZNF385A, ZNF394, ZNF395, ZNF449, ZNF451, ZNF460, ZNF514, ZNF518A, ZNF521, ZNF532, ZNF562, ZNF585A, ZNF609, ZNF618, ZNF620,
ZNF652, ZNF664, ZNF770, ZNF776, ZNF805, ZNF81, ZNF875, ZNHIT6, ZNRF3, ZRANB2, ZSCAN12, ZSCAN9, ZSWIM3, ZSWIM4, ZXDB, ZYG11B, ZZZ3
